Organism: Homo sapiens
Source: miEAA, MNDR precursor

microRNAs (4):
hsa-mir-125b-1 hsa-mir-125b-2 hsa-mir-132 hsa-mir-182

microRNA set: HIV-1
